# opisthorchiasis

Organism: Rattus norvegicus
Source: Rat Genome Database disease ontology annotations
Evidence codes: ISO sequence orthology

A parasitic helminthiasis infectious disease that involves parasitic infection of the liver, pancreas and gall bladder by Opisthorchis viverrini or Opisthorchis felineus. The symptoms include dyspepsia, abdominal pain, diarrhea, constipation, hepatomegaly, cholangitis, cholecystitis, and cholangiocarcinoma.

Genes annotated directly (2):
- Actr3 (actin related protein 3): ISO PMID:25809205
- Mir192 (microRNA 192): ISO PMID:26456596

Identifier: DOID:13768
Synonyms: infection by Opisthorchis; opisthorchiases
Parent terms: is a gallbladder disease; is a pancreas disease; is a liver disease; is a fasciolopsiasis
